Organism: Homo sapiens
Source: Enrichr library DSigDB
Set type: genes related to a drug: targets, kinase assay hits, perturbation signatures and literature links
Resource: http://tanlab.ucdenver.edu/DSigDB/DSigDBv1.0/

Genes (24):
- UCP2 (uncoupling protein 2)
- SLC29A3 (solute carrier family 29 member 3)
- TYMP (thymidine phosphorylase)
- UCP1 (uncoupling protein 1)
- IL6 (interleukin 6)
- CYP2C19 (cytochrome P450 family 2 subfamily C member 19)
- ABCB1 (ATP binding cassette subfamily B member 1)
- NR2F2 (nuclear receptor subfamily 2 group F member 2)
- CYP2D6 (cytochrome P450 family 2 subfamily D member 6 (gene/pseudogene))
- SLC25A19 (solute carrier family 25 member 19)
- CYP3A4 (cytochrome P450 family 3 subfamily A member 4)
- CCL2 (C-C motif chemokine ligand 2)
- BCL2 (BCL2 apoptosis regulator)
- PPARG (peroxisome proliferator activated receptor gamma)
- HFE (homeostatic iron regulator)
- IL1B (interleukin 1 beta)
- ADIPOQ (adiponectin, C1Q and collagen domain containing)
- TNF (tumor necrosis factor)
- CYP2C9 (cytochrome P450 family 2 subfamily C member 9)
- LEP (leptin)
- UCP3 (uncoupling protein 3)
- MRGPRX1 (MAS related GPR family member X1)
- ALB (albumin)
- CYP1A2 (cytochrome P450 family 1 subfamily A member 2)

Gene set: stavudine CTD 00007231
